Organism: Caenorhabditis elegans
Source: WormEnrichr library RNAi Phenotypes WormBase 2018
Set type: genes associated with a phenotype

Genes (11):
dao-5, dli-1, ben-1, tbb-1, tbb-2, rsa-1, ptr-2, zyg-9, rfc-3, mbk-2, cyk-4

Gene set: pronuclear breakdown asynchronous early emb WBPhenotype:0001158
